Organism: Xenopus laevis
Source: Alliance of Genome Resources disease annotations
Evidence codes: IEA electronic annotation

Associated genes (2):
- sox10.L (SRY-box 10 L homeolog): implicated via orthology, IEA based on SOX10 (Hsa)
- sox10.S (SRY-box 10 S homeolog): implicated via orthology, IEA based on SOX10 (Hsa)

Disease: Waardenburg syndrome type 2E
A Waardenburg syndrome characterized by pigmentary abnormalities of the hair, skin, and eyes, congenital sensorineural hearing loss, and absence of lateral displacement of the inner canthus of each eye that has material basis in heterozygous mutations in the SOX10 gene on chromosome 22q13.
Identifier: DOID:0110956
Synonyms: hypogonadotropic hypogonadism with anosmia and deafness, with or without hypopigmentation; Waardenburg Syndrome Type 2E, With Neurologic Involvement; Waardenburg syndrome type 2E, with or without neurologic involvement; Waardenburg Syndrome Type 2E, Without Neurologic Involvement; Waardenburg syndrome type IIE; WS2E
Parent terms: is a Waardenburg Syndrome Type 2
